L3MBTL2 (L3MBTL histone methyl-lysine binding protein 2) (part 1 of 2)
Homo sapiens, TFLink, small- and large-scale evidence

Targets (7425):
A1BG A2ML1 AAAS AAGAB AANAT AARD AARS1 AARS2 AARSD1 AASDH AATF ABCA1 ABCA10 ABCA2 ABCA3 ABCA7 ABCB10 ABCB6 ABCB9 ABCC10 ABCC12 ABCC4 ABCD2 ABCD3 ABCE1
ABCF1 ABCF3 ABCG1 ABCG2 ABHD11 ABHD12 ABHD13 ABHD14A ABHD14A-ACY1 ABHD14B ABHD15 ABHD17B ABHD18 ABHD2 ABHD3 ABHD5 ABHD8 ABI2 ABITRAM ABL2 ABLIM3 ABR ABTB3 ACACA ACAD10
ACAD9 ACADM ACADSB ACAP2 ACAP3 ACAT1 ACBD3 ACBD4 ACBD5 ACBD7 ACCS ACE ACER2 ACHE ACIN1 ACLY ACO2 ACOT13 ACOT7 ACOT9 ACOX3 ACP1 ACP2 ACSF2 ACSF3
ACSL1 ACSL4 ACSL6 ACSM3 ACSS1 ACSS2 ACTB ACTG1 ACTL8 ACTMAP ACTN1 ACTN2 ACTN3 ACTR1A ACTR2 ACTR3 ACTR3B ACTR3C ACTR5 ACTR6 ACVR1B ACVR2A ACVRL1 ACY1 ACY3
ACYP2 ADAD2 ADAM11 ADAM15 ADAM17 ADAM19 ADAM30 ADAMTS1 ADAMTS10 ADAMTS6 ADAMTSL4 ADAMTSL5 ADAP1 ADAR ADARB1 ADAT1 ADCK1 ADCK2 ADCK5 ADCY3 ADCY4 ADCY7 ADD2 ADGRA2 ADGRA3
ADGRD1 ADGRE1 ADGRE5 ADGRG3 ADGRG6 ADGRL1 ADH5 ADI1 ADIPOR2 ADISSP ADK ADNP ADORA2A ADORA2B ADORA3 ADPRS ADRA2B ADRM1 ADSL ADSS1 AEBP2 AEN AFDN AFF1 AFF4
AFG1L AFG2A AFG3L2 AFMID AGA AGAP1 AGAP3 AGBL4 AGBL5 AGFG2 AGGF1 AGK AGL AGO1 AGO2 AGO3 AGPAT1 AGPAT2 AGPAT3 AGPAT5 AGPS AGRN AGTRAP AHCY AHCYL2
AHNAK AHR AHRR AHSA2P AIDA AIFM1 AIFM2 AIG1 AIMP2 AJUBA AK2 AK4 AK5 AK6 AK7 AKAP1 AKAP10 AKAP11 AKAP12 AKAP17A AKAP19 AKAP7 AKAP8 AKAP9 AKIRIN2
AKNA AKR1A1 AKR7A2 AKT1S1 AKT3 ALAS1 ALCAM ALDH16A1 ALDH18A1 ALDH1A2 ALDH1B1 ALDH1L1 ALDH1L2 ALDH3A2 ALDH3B1 ALDH3B2 ALDH4A1 ALDH5A1 ALDH7A1 ALDH9A1 ALDOA ALDOC ALG1 ALG10 ALG13
ALG5 ALG6 ALG8 ALKBH2 ALKBH3 ALKBH5 ALKBH6 ALMS1 ALOX5 ALX4 ALYREF AMBRA1 AMFR AMIGO1 AMIGO2 AMMECR1 AMMECR1L AMN1 AMOTL2 AMPD2 AMZ2 ANAPC1 ANAPC10 ANAPC11 ANAPC13
ANAPC15 ANAPC16 ANAPC2 ANAPC5 ANAPC7 ANG ANGEL1 ANGPTL6 ANK1 ANK2 ANKDD1B ANKEF1 ANKFY1 ANKIB1 ANKLE1 ANKLE2 ANKMY1 ANKRD10 ANKRD11 ANKRD12 ANKRD13A ANKRD13B ANKRD13C ANKRD13C-DT ANKRD13D
ANKRD17 ANKRD18A ANKRD20A2P ANKRD20A4P ANKRD23 ANKRD24 ANKRD28 ANKRD31 ANKRD36B ANKRD37 ANKRD39 ANKRD45 ANKRD49 ANKRD50 ANKRD53 ANKS1B ANKS6 ANKUB1 ANLN ANO10 ANO7 ANO9 ANP32B ANP32E ANPEP
ANTKMT ANTXR2 ANXA11 ANXA2 ANXA2R ANXA4 ANXA5 ANXA6 ANXA9 AOPEP AP1AR AP1G1 AP1G2 AP1M1 AP1M2 AP1S1 AP1S2 AP1S3 AP2A2 AP3B1 AP3B2 AP3M2 AP3S1 AP3S2 AP4M1
AP5B1 AP5S1 APBA1 APBA2 APBB2 APBB3 APC APC2 APEH APH1A APH1B API5 APLP1 APLP2 APMAP APOA2 APOBEC3B APOBEC3C APOBEC3D APOC1 APOC2 APOLD1 APOO APP APPBP2
APPL1 APPL2 APRT APTX AQP10 AQP11 AQP4 AQP8 AQR ARAP1 ARAP3 ARB2A AREG ARF1 ARF4 ARF5 ARF6 ARFGAP3 ARFGEF2 ARFGEF3 ARFRP1 ARHGAP11B ARHGAP18 ARHGAP20 ARHGAP21
ARHGAP22 ARHGAP25 ARHGAP27 ARHGAP28 ARHGAP31 ARHGAP32 ARHGAP4 ARHGAP40 ARHGAP44 ARHGAP45 ARHGAP5 ARHGDIA ARHGEF10 ARHGEF11 ARHGEF12 ARHGEF16 ARHGEF19 ARHGEF2 ARHGEF25 ARHGEF26 ARHGEF3 ARHGEF37 ARHGEF6 ARHGEF9 ARID1A
ARID1B ARID2 ARID3A ARID4A ARID5A ARK2N ARL10 ARL14EP ARL15 ARL16 ARL2 ARL2-SNX15 ARL3 ARL4A ARL4C ARL5A ARL6IP1 ARL6IP4 ARLN ARMC1 ARMC2 ARMC3 ARMC5 ARMC6 ARMC7
ARMC9 ARMCX1 ARMCX2 ARMCX5 ARMCX6 ARMH1 ARMH3 ARMH4 ARNT2 ARPC1A ARPC1B ARPC5 ARPP19 ARRB2 ARRDC1 ARRDC2 ARRDC3 ARSA ARSD ARSG ARSK ART4 ART5 ARVCF ARX
ASAH1 ASAH2B ASAP1 ASAP2 ASAP3 ASB13 ASB6 ASB8 ASCC1 ASCC3 ASDURF ASF1B ASH2L ASIC4 ASMTL ASNS ASNSD1 ASPH ASPSCR1 ASRGL1 ASS1 ASTE1 ASTN2 ASXL2 ASXL3
ASZ1 ATAD2 ATAD3A ATAD3B ATAD3C ATF1 ATF4 ATF5 ATF6 ATF7 ATF7-NPFF ATF7IP ATF7IP2 ATG10 ATG12 ATG14 ATG16L2 ATG4B ATG4D ATIC ATL1 ATL2 ATL3 ATM ATMIN
ATOH1 ATOSA ATOSB ATOX1 ATP10D ATP11C ATP13A1 ATP13A3 ATP1B1 ATP1B3 ATP23 ATP2A1 ATP2A2 ATP2A3 ATP2B1 ATP2B4 ATP2C1 ATP4A ATP5F1A ATP5F1D ATP5F1E ATP5ME ATP5PO ATP6AP1 ATP6AP1L
ATP6V0A1 ATP6V0B ATP6V0C ATP6V0D1 ATP6V0E2 ATP6V1A ATP6V1B2 ATP6V1C1 ATP6V1E2 ATP6V1F ATP6V1G1 ATP6V1G2 ATP6V1G2-DDX39B ATP6V1H ATP7B ATP9B ATPAF1 ATPAF2 ATPSCKMT ATRIP ATRNL1 ATRX ATXN10 ATXN2 ATXN2L
ATXN3 ATXN7 ATXN7L1 ATXN7L2 ATXN7L3B AUNIP AUP1 AURKA AURKB AURKC AVEN AVL9 AVPI1 AXDND1 AXIN1 AXIN2 AXL AZI2 AZIN1 B3GALNT2 B3GAT3 B3GNT3 B3GNT4 B3GNT8 B4GALNT1
B4GALNT3 B4GALT1 B4GALT2 B4GALT3 B4GALT4 B4GALT6 B9D2 BACE2 BACH1 BAHCC1 BAHD1 BAIAP2 BAIAP2L1 BANF1 BANP BAP1 BARD1 BARHL1 BARHL2 BARX1 BATF3 BBC3 BBS10 BCAP31 BCAR1
BCAR3 BCAS2 BCAS3 BCAS4 BCAT2 BCKDHA BCKDK BCL11B BCL2 BCL2L11 BCL6B BCL7B BCL7C BCL9 BCL9L BCLAF1 BCOR BEAN1 BECN1 BEND3 BEND6 BEND7 BET1 BEX2 BEX4
BFAR BFSP1 BHLHA15 BHLHE41 BICC1 BICD2 BICDL1 BID BIK BIN1 BIRC3 BIRC5 BIVM BLCAP BLM BLMH BLOC1S1 BLOC1S2 BLOC1S3 BLOC1S6 BLTP1 BLTP2 BLTP3A BLVRB BMERB1
BMF BMI1 BMP1 BMP2K BMP4 BMP8A BMP8B BMPR1A BMPR2 BMS1 BNIP1 BNIP3 BNIP3L BOC BOD1 BOD1L1 BOLA3 BORA BORCS7 BORCS7-ASMT BPGM BPNT2 BRAF BRAP BRAT1
BRCA1 BRCA2 BRCC3 BRD1 BRD2 BRD3OS BRD4 BRD8 BRD9 BRF1 BRF2 BRI3 BRI3BP BRIP1 BRK1 BRME1 BROX BRPF1 BRPF3 BRSK2 BRWD1 BRWD3 BSCL2 BSG BSN
BST1 BST2 BTAF1 BTBD10 BTBD19 BTBD7 BTD BTF3 BTF3L4 BTG1 BTG2 BTG3 BTK BTNL9 BTRC BUB3 BUD13 BYSL BZW2 C10orf143 C10orf67 C11orf24 C11orf52 C11orf68 C11orf96
C12orf76 C14orf39 C14orf93 C15orf40 C15orf61 C17orf100 C17orf58 C17orf67 C18orf21 C18orf32 C18orf63 C19orf25 C19orf38 C19orf47 C19orf48P C19orf53 C19orf73 C1orf159 C1orf174 C1orf216 C1orf35 C1orf52 C1orf53 C1orf74 C1QBP
C1QL1 C1QTNF2 C1QTNF6 C20orf96 C22orf15 C22orf39 C22orf46P C2CD2 C2CD2L C2CD3 C2CD4A C2CD4B C2CD5 C2orf76 C2orf81 C3orf18 C3orf38 C3orf52 C3orf80 C3orf85 C3orf86P C4orf33 C4orf36 C5 C5orf24
C5orf63 C6orf141 C6orf52 C6orf62 C7orf25 C7orf57 C8orf33 C8orf34 C8orf48 C8orf58 C8orf74 C8orf82 C8orf88 C9 C9orf40 C9orf43 C9orf50 C9orf72 C9orf85 CA13 CA2 CA5B CA8 CAB39 CABLES1
CABLES2 CABP1 CACNA1A CACNA1C CACNA1E CACNA1G CACNA1H CACNA2D3 CACNB2 CACNB3 CACNB4 CACTIN CACUL1 CACYBP CAD CADM1 CADM2 CADM4 CADPS2 CALCA CALCOCO1 CALD1 CALHM4 CALM1 CALM2
CALM3 CALR CALU CAMK2B CAMK2G CAMK2N1 CAMK2N2 CAMK4 CAMKK1 CAMKMT CAMSAP1 CAMSAP2 CAMTA1 CAND1 CAND2 CANT1 CANX CAP1 CAP2 CAPG CAPN12 CAPN14 CAPN15 CAPN7 CAPRIN1
CAPS2 CAPZA1 CAPZA2 CARD19 CARD8 CARF CARHSP1 CARINH CARM1 CARMIL1 CARMIL3 CARNMT1 CASC3 CASKIN1 CASP2 CASP8 CASP9 CAST CASZ1 CAT CATIP CATSPERD CATSPERG CAV2 CBFA2T3
CBFB CBL CBLC CBLN1 CBLN3 CBR1 CBR4 CBX4 CBX5 CBX7 CBX8 CC2D1A CC2D2B CCAR1 CCAR2 CCDC102A CCDC102B CCDC106 CCDC107 CCDC112 CCDC117 CCDC120 CCDC122 CCDC124 CCDC125
CCDC126 CCDC137 CCDC138 CCDC148 CCDC150 CCDC159 CCDC163 CCDC167 CCDC169 CCDC171 CCDC177 CCDC18 CCDC181 CCDC183 CCDC186 CCDC187 CCDC191 CCDC22 CCDC24 CCDC25 CCDC28A CCDC28B CCDC32 CCDC39 CCDC40
CCDC42 CCDC43 CCDC47 CCDC51 CCDC59 CCDC6 CCDC66 CCDC7 CCDC73 CCDC74A CCDC77 CCDC78 CCDC82 CCDC83 CCDC86 CCDC88B CCDC88C CCDC91 CCDC9B CCHCR1 CCK CCKBR CCN1 CCNB1IP1 CCNB2
CCNB3 CCNC CCND1 CCND2 CCND3 CCNDBP1 CCNE2 CCNF CCNG2 CCNJ CCNL2 CCNQ CCNT1 CCPG1 CCR10 CCRL2 CCS CCSAP CCSER2 CCT2 CCT3 CCT5 CCT6A CCT6B CCT7
CCT8 CCZ1 CCZ1B CD163L1 CD164 CD19 CD24 CD247 CD274 CD300A CD300LB CD320 CD33 CD46 CD47 CD58 CD63 CD82 CD8A CD9 CD99L2 CDC123 CDC14B CDC16 CDC23
CDC25B CDC25C CDC26 CDC34 CDC37 CDC37L1 CDC40 CDC42BPB CDC42BPG CDC42EP1 CDC42EP3 CDC42EP4 CDC42SE1 CDC42SE2 CDC45 CDC5L CDC6 CDC7 CDC73 CDCA2 CDCA3 CDCA4 CDCA7 CDCA7L CDH1
CDH15 CDH24 CDHR2 CDHR3 CDIN1 CDIP1 CDK1 CDK10 CDK11A CDK12 CDK13 CDK14 CDK17 CDK20 CDK5 CDK5R1 CDK5R2 CDK5RAP2 CDK5RAP3 CDK6 CDK8 CDKL1 CDKL3 CDKN1A CDKN1C
CDKN2A CDKN2AIP CDKN2C CDKN2D CDON CDPF1 CDR2 CDV3 CDX2 CEACAM19 CEACAM21 CEACAM7 CEBPA CEBPZ CECR2 CELF1 CELF2 CELF4 CELF6 CELSR3 CEMP1 CENATAC CENPA CENPBD1P CENPE
CENPF CENPI CENPK CENPL CENPM CENPN CENPP CENPS CENPS-CORT CENPT CENPU CENPV CEP104 CEP112 CEP128 CEP131 CEP162 CEP164 CEP290 CEP295 CEP350 CEP41 CEP43 CEP44 CEP55
CEP57 CEP57L1 CEP63 CEP68 CEP70 CEP76 CEP83 CEP85L CEP95 CEPT1 CERKL CERS6 CERT1 CES3 CETN1 CETN3 CFAP184 CFAP20 CFAP251 CFAP299 CFAP410 CFAP43 CFAP52 CFAP53 CFAP57
CFAP58 CFAP73 CFAP95 CFAP96 CFAP97 CFAP97D2 CFAP99 CFB CFDP1 CFL1 CFL2 CFLAR CGB1 CGB2 CGGBP1 CGN CHAF1A CHAF1B CHAMP1 CHCHD1 CHCHD10 CHCHD2 CHCHD5 CHCT1 CHD2
CHD6 CHD8 CHD9 CHDH CHEK1 CHERP CHFR CHGB CHI3L2 CHIC1 CHIC2 CHID1 CHKA CHKB CHKB-CPT1B CHLSN CHML CHMP1A CHMP3 CHMP4B CHMP4C CHN1 CHN2 CHP1 CHPT1
CHRNB4 CHRNE CHST1 CHST10 CHST12 CHST13 CHST14 CHST2 CHST9 CHSY1 CHTF18 CHTF8 CIAO3 CIART CIC CILP CILP2 CIMIP6 CIP2A CIPC CISD1 CISD2 CISD3 CISH CIT
CITED2 CIZ1 CKAP2 CKAP4 CKAP5 CKB CKLF CKLF-CMTM1 CKS1B CLASP2 CLASRP CLCF1 CLCN2 CLCN3 CLCN5 CLCN7 CLCNKB CLDN12 CLDN18 CLDN23 CLDN6 CLDN7 CLDND2 CLEC1A CLGN
CLIC1 CLIC2 CLIC4 CLIP1 CLIP2 CLIP4 CLK2 CLK4 CLMP CLN3 CLN5 CLN6 CLN8 CLNS1A CLOCK CLP1 CLPP CLPTM1L CLPX CLSPN CLSTN3 CLTB CLTCL1 CLUH CLUL1
CLVS1 CLVS2 CMBL CMC1 CMC2 CMC4 CMPK2 CMSS1 CMTM3 CMTM4 CMTM7 CMTR1 CMTR2 CNBD2 CNDP2 CNIH2 CNIH3 CNN1 CNNM2 CNNM3 CNNM4 CNOT1 CNOT10 CNOT11 CNOT4
CNOT6 CNOT8 CNOT9 CNPPD1 CNTD1 CNTLN CNTNAP1 CNTNAP2 CNTNAP3B CNTRL COA3 COA4 COA6 COA7 COCH COG1 COG4 COIL COL13A1 COL15A1 COL16A1 COL18A1 COL1A1 COL26A1 COL2A1
COL4A3 COL4A4 COL4A5 COL4A6 COL6A1 COL9A2 COL9A3 COLEC11 COLEC12 COLGALT1 COLGALT2 COMMD1 COMMD10 COMMD2 COMMD3 COMMD3-BMI1 COMMD4 COMMD5 COMMD6 COMMD7 COMMD8 COMMD9 COMT COMTD1 COP1
COPB2 COPS3 COPS4 COPS5 COPS6 COPS7A COPS7B COPS8 COPS9 COQ4 COQ5 COQ6 COQ8A COQ8B CORO1A CORO6 CORO7 CORO7-PAM16 COTL1 COX10 COX14 COX15 COX16 COX17 COX18
COX19 COX20 COX4I1 COX6A1 COX7A2 COX7A2L COXFA4 COXFA4L2 CP CPAMD8 CPAP CPD CPEB1 CPEB4 CPED1 CPM CPNE1 CPNE2 CPNE3 CPNE8 CPOX CPQ CPS1 CPSF1 CPSF4
CPT1A CPT1C CPT2 CPTP CPVL CR1L CR2 CRABP2 CRACD CRADD CRAMP1 CRAT CRBN CRCP CREB3 CREB3L4 CREBBP CREBZF CREG1 CREG2 CRELD1 CREM CRHR1 CRHR2 CRIM1
CRIPAK CRIPT CRKL CRLF3 CRNKL1 CROT CRTAP CRTC2 CRTC3 CRY2 CRYBA2 CRYBG2 CRYBG3 CRYL1 CS CSF1R CSK CSMD1 CSNK1A1 CSNK1E CSNK2B CSPG4 CSPG5 CSPP1 CSRNP1
CSRNP3 CSRP1 CST3 CSTA CSTF1 CSTF2 CSTF2T CSTF3 CSTPP1 CT45A1 CT45A10 CT62 CTBP1 CTBP2 CTCF CTCFL CTDP1 CTDSP1 CTDSPL2 CTF1 CTHRC1 CTIF CTNNA2 CTNNAL1 CTNNB1
CTNNBIP1 CTNS CTPS1 CTR9 CTRB1 CTSA CTSB CTSC CTSD CTSF CTSH CTSO CTSV CTSZ CTTN CTU1 CTU2 CUL1 CUL3 CUL4B CUL5 CUTA CUX1 CUX2 CWC25
CWF19L1 CXADR CXCL10 CXCL12 CXCL16 CXCL2 CXorf38 CXorf58 CXXC4 CYB561 CYB561A3 CYB561D2 CYB5A CYB5R2 CYC1 CYCS CYFIP2 CYP1B1 CYP20A1 CYP26A1 CYP2E1 CYP2R1 CYP39A1 CYP4X1 CYP51A1
CYRIB CYTH3 CYTIP D2HGDH DAB1 DAB2 DACH1 DACT1 DAD1 DAG1 DAGLA DAGLB DALRD3 DAPK1 DARS1 DAXX DAZAP1 DAZAP2 DBF4 DBI DBN1 DBNDD2 DBNL DBP DBR1
DCAF10 DCAF11 DCAF12 DCAF13 DCAF16 DCAF17 DCAF6 DCAF7 DCAKD DCBLD1 DCBLD2 DCHS2 DCK DCLRE1A DCLRE1B DCLRE1C DCP1A DCP1B DCP2 DCPH1 DCTD DCTN1 DCTN2 DCTN4 DCTN5
DCTPP1 DCUN1D4 DCUN1D5 DDAH1 DDB2 DDHD1 DDI2 DDIAS DDR2 DDX1 DDX11 DDX18 DDX19A DDX19B DDX21 DDX31 DDX39A DDX3X DDX41 DDX42 DDX46 DDX5 DDX50 DDX53 DDX55
DDX56 DDX59 DDX60L DEAF1 DECR2 DEDD DEDD2 DEF8 DEFB123 DEFB124 DEGS1 DEK DEMA1 DENND1A DENND2A DENND2B DENND2C DENND2D DENND3 DENND4A DENND4B DENND4C DENND6A DENND6B DEPDC1B
DEPDC5 DEPDC7 DERA DERL2 DERL3 DERPC DESI1 DEUP1 DEXI DFFA DFFB DGAT1 DGAT2 DGCR8 DGKD DGKE DGKH DGKK DGKQ DGKZ DGLUCY DGUOK DHCR24 DHDDS DHFR2
DHPS DHRS1 DHRS12 DHRS13 DHRS7B DHRSX DHX16 DHX29 DHX32 DHX33 DHX34 DHX35 DHX40 DIABLO DIAPH1 DIDO1 DIMT1 DIP2A DIP2B DIPK1B DIPK2A DIRAS2 DIS3 DIS3L DIS3L2
DISP2 DISP3 DIXDC1 DKC1 DKKL1 DLAT DLC1 DLD DLG1 DLG3 DLGAP4 DLGAP5 DLK1 DLL3 DLL4 DLX1 DLX2 DLX5 DLX6 DMAC2L DMAP1 DMC1 DMGDH DMKN DMPK
DMRTC2 DMTF1 DMXL2 DNA2 DNAAF1 DNAAF11 DNAAF19 DNAAF3 DNAAF5 DNAAF6 DNAH14 DNAH17 DNAH3 DNAH7 DNAI1 DNAI4 DNAI7 DNAJA2 DNAJA3 DNAJB1 DNAJB12 DNAJB14 DNAJB4 DNAJB5 DNAJB6
DNAJB9 DNAJC1 DNAJC10 DNAJC11 DNAJC12 DNAJC16 DNAJC19 DNAJC2 DNAJC22 DNAJC25 DNAJC25-GNG10 DNAJC3 DNAJC8 DNAL1 DNAL4 DNLZ DNM1 DNM1L DNM2 DNMT1 DNMT3B DNPEP DNPH1 DOC2A DOC2B
DOCK1 DOCK11 DOCK3 DOCK7 DOCK8 DOHH DOK1 DOK4 DOK6 DONSON DPCD DPEP1 DPF1 DPF2 DPH1 DPH2 DPH5 DPM2 DPP3 DPP4 DPP7 DPP9 DPY19L1 DPY19L3 DPY30
DRAM1 DRAM2 DRAP1 DRC10 DRC4 DRC5 DRC8 DRC9 DRG2 DSE DSG2 DST DSTN DSTYK DTD1 DTD2 DTNB DTNBP1 DTWD1 DTX3L DTX4 DTYMK DUS1L DUS2 DUS3L
DUSP1 DUSP10 DUSP11 DUSP14 DUSP15 DUSP19 DUSP2 DUSP23 DUSP28 DUSP9 DUT DVL1 DVL2 DVL3 DXO DYM DYNC1I2 DYNC1LI2 DYNC2H1 DYNC2I1 DYNC2I2 DYNC2LI1 DYNLRB2 DYNLT2 DYNLT2B
DYNLT3 DYNLT4 DYRK1A DYRK1B DYRK2 DYRK3 DYRK4 DYSF DZIP1 DZIP1L DZIP3 E2F1 E2F2 E2F4 E2F5 E2F6 E2F7 EAF2 EARS2 EBAG9 EBF1 EBF2 EBF4 EBNA1BP2 EBP
EBPL ECE1 ECE2 ECH1 ECHDC1 ECHDC2 ECHDC3 ECI1 ECI2 ECPAS ECT2 EDA EDC4 EDEM3 EDF1 EDIL3 EDRF1 EEA1 EEF1A1 EEF1A2 EEF1AKMT1 EEF1AKMT3 EEF1AKMT4 EEF1AKMT4-ECE2 EEF1D
EEF1E1 EEF1E1-BLOC1S5 EEFSEC EEIG1 EEIG2 EEPD1 EFCAB13 EFCAB14 EFCAB6 EFCAB7 EFEMP1 EFHD1 EFHD2 EFNA1 EFNB2 EFTUD2 EGLN2 EHBP1 EHD1 EHD3 EHMT1 EI24 EID1 EIF1AD EIF1AX
EIF2AK1 EIF2AK2 EIF2AK4 EIF2B1 EIF2B3 EIF2B4 EIF2B5 EIF3A EIF3B EIF3D EIF3E EIF3F EIF3G EIF3I EIF3J EIF4A1 EIF4A2 EIF4B EIF4E2 EIF4EBP2 EIF4EBP3 EIF4ENIF1 EIF4G1 EIF4G2 EIF4G3
EIF4H EIF5A EIF5A2 EIPR1 ELAC1 ELAVL2 ELAVL3 ELF2 ELF4 ELK4 ELL3 ELMOD2 ELN ELOA ELOVL1 ELOVL3 ELOVL4 ELOVL5 ELOVL6 ELP1 ELP2 ELP3 ELP6 EMC1 EMC3
EMC4 EMC7 EMD EME1 EME2 EML2 EML4 EML5 EMP2 EMSY EN1 EN2 ENAM ENDOD1 ENDOG ENGASE ENHO ENKUR ENO1 ENO3 ENOPH1 ENOX2 ENPP1 ENPP2 ENTHD1
ENTPD2 ENTPD4 ENTPD6 ENTR1 ENY2 EOGT EOLA1 EP400 EP400P1 EPAS1 EPB41 EPB41L2 EPB41L4B EPB41L5 EPC1 EPCAM EPHA3 EPHA4 EPHA5 EPHA7 EPHB1 EPHX2 EPM2A EPM2AIP1 EPN2
EPPK1 EPS8 EPS8L1 EPS8L2 EPSTI1 ERAP1 ERBB3 ERBIN ERC1 ERC2 ERCC1 ERCC2 ERCC3 ERCC5 ERCC6 ERCC6L ERCC8 ERGIC3 ERH ERI1 ERICH6 ERLIN1 ERLIN2 ERMAP ERMARD
ERN1 ERO1B ERP29 ERRFI1 ESAM ESCO1 ESCO2 ESD ESF1 ESM1 ESPL1 ESPN ESR2 ESRP2 ESYT1 ESYT2 ETAA1 ETFDH ETFRF1 ETHE1 ETNK1 ETS1 ETS2 ETV2 ETV4
ETV6 EVA1C EVI5 EVL EWSR1 EXD1 EXD2 EXO5 EXOC1 EXOC2 EXOC3 EXOC3L1 EXOC3L2 EXOC7 EXOC8 EXOSC3 EXOSC9 EXTL2 EXTL3 EYA4 EZH1 EZH2 EZR F11R F2RL3
F8 FA2H FAAP20 FABP3 FABP5 FADS1 FADS2 FADS3 FADS6 FAF1 FAHD1 FAHD2A FAHD2B FAIM FAM107B FAM110A FAM111A FAM114A2 FAM120AOS FAM124A FAM124B FAM135A FAM13A FAM13C FAM149A
FAM151B FAM161A FAM161B FAM162A FAM168A FAM171A2 FAM171B FAM174B FAM181B FAM182B FAM184A FAM187A FAM193B FAM199X FAM216A FAM217B FAM219A FAM220A FAM221A FAM222A FAM222B FAM227B FAM228A FAM228B FAM234A
FAM241B FAM24B FAM3C FAM43A FAM47E FAM50A FAM50B FAM53A FAM53C FAM76A FAM76B FAM78A FAM78B FAM81A FAM86B1 FAM86C1P FAN1 FANCA FANCB FANCC FANCD2 FANCE FANCG FANCI FANCL
FANK1 FAR1 FAR2 FARP1 FARP2 FASN FASTK FASTKD2 FASTKD3 FAT3 FBF1 FBL FBLN2 FBLN7 FBRS FBXL15 FBXL16 FBXL17 FBXL19 FBXL2 FBXL20 FBXL5 FBXL9P FBXO15 FBXO16
FBXO21 FBXO25 FBXO27 FBXO31 FBXO32 FBXO38 FBXO4 FBXO41 FBXO42 FBXO45 FBXO6 FBXO8 FBXW11 FBXW2 FBXW4 FBXW7 FCGRT FCHO1 FCHO2 FCHSD2 FCSK FDPS FDXR FECH FEM1A
FEM1C FEN1 FERMT2 FERRY3 FEZ1 FGD2 FGD4 FGD6 FGF13 FGF22 FGFBP3 FGFR1 FGFR2 FGFR3 FGFR4 FGFRL1 FH FHAD1 FHIP1A FHIP2A FHIP2B FHL1 FHL2 FICD FIGNL1
FILIP1L FIP1L1 FIS1 FIZ1 FJX1 FKBP10 FKBP15 FKBP4 FKBP5 FKBP7 FKBP8 FKBP9 FLAD1 FLII FLNA FLNB FLT3 FLT3LG FLT4 FLVCR2 FLYWCH1 FLYWCH2 FMC1 FMN1 FMNL3
FMO5 FMR1 FMR1NB FN1 FN3K FN3KRP FNBP1 FNDC1 FNDC10 FNDC3A FNDC3B FNIP1 FNIP2 FNTB FOSL2 FOXA1 FOXC1 FOXD1 FOXD3 FOXJ3 FOXK1 FOXK2 FOXL1 FOXL2NB FOXN2
FOXN3 FOXO3 FOXO4 FOXO6 FOXP4 FOXRED2 FPGS FRAT1 FRAT2 FREM1 FRG1 FRMD1 FRMD4A FRMD4B FRMD5 FRMD6 FRMD8 FSAF1 FSCN1 FSD2 FSTL3 FTCDNL1 FTO FTSJ1 FUBP1
FUCA2 FUNDC2 FUOM FUT4 FUT8 FUZ FXYD4 FXYD5 FXYD6 FYCO1 FYN FYTTD1 FZD1 FZD2 FZD3 FZD4 FZD5 FZD6 FZD7 FZD8 FZD9 FZR1 G0S2 G2E3 G3BP1
G6PC3 G6PD GAB1 GAB2 GAB3 GAB4 GABBR1 GABPB1 GABPB2 GABRB3 GABRE GAD1 GADD45G GADD45GIP1 GAL GALC GALK2 GALNT1 GALNT10 GALNT11 GALNT12 GALNT13 GALNT18 GALNT2 GALNT7
GALNT8 GALNTL5 GALNTL6 GALT GAMT GANC GAPDH GAPVD1 GAR1 GAREM1 GAREM2 GARNL3 GART GAS1 GAS2L3 GAS7 GATA1 GATA3 GATA5 GATAD2A GATAD2B GATB GATC GATD1 GBA1
GBX2 GCA GCAT GCC1 GCDH GCFC2 GCHFR GCK GCLC GCLM GCN1 GCNA GCNT1 GCSAML GCSH GDAP1 GDAP2 GDF15 GDF2 GDF9 GDI1 GDI2 GDPD5 GEMIN4 GEMIN6
GEMIN7 GEMIN8 GEN1 GET1 GET4 GFAP GFER GFI1B GFM1 GFM2 GFOD1 GFPT1 GFUS GFY GGA1 GGA2 GGA3 GGACT GGCT GGT1 GGTLC2 GID4 GID8 GIGYF2 GIMAP2
GINM1 GINS1 GINS2 GINS3 GINS4 GIPC1 GIPC2 GIT1 GIT2 GJC1 GK GK5 GKAP1 GLA GLCCI1 GLCE GLG1 GLI1 GLI2 GLI3 GLI4 GLIPR2 GLMP GLO1 GLRX5
GLS GLS2 GLT8D1 GLUD1 GLUL GM2A GMCL1 GMEB1 GMEB2 GMFB GMFG GNA11 GNA12 GNA13 GNAI2 GNAL GNAO1 GNAS GNB1 GNB1L GNB4 GNB5 GNE GNG10 GNG3
GNL1 GNL2 GNL3 GNL3L GNPAT GNPDA1 GNPDA2 GNPTG GOLGA1 GOLGA3 GOLGA5 GOLGA6L2 GOLGA8A GOLGA8B GOLIM4 GOLM2 GOLT1A GOLT1B GON4L GON7 GOPC GORASP2 GOT1 GP6 GPAA1
GPALPP1 GPAM GPANK1 GPAT3 GPAT4 GPATCH11 GPATCH4 GPATCH8 GPBP1 GPC2 GPC3 GPC6 GPCPD1 GPD2 GPHN GPHRA GPI GPKOW GPLD1 GPN2 GPN3 GPNMB GPR101 GPR108 GPR137C
GPR153 GPR155 GPR156 GPR157 GPR161 GPR17 GPR176 GPR180 GPR183 GPR19 GPR3 GPR35 GPR37 GPR37L1 GPR63 GPR85 GPRASP2 GPRASP3 GPRC5A GPRC5B GPRC5C GPRIN1 GPS2 GPSM2 GPX4
GRAMD1A GRB14 GREB1 GRHL1 GRID1 GRIK4 GRIK5 GRIN1 GRIN2A GRIN3B GRK2 GRK4 GRK6 GRM3 GRM4 GRM5 GRM7 GRM8 GRPEL1 GRPEL2 GRWD1 GSDMA GSE1 GSK3A GSK3B
GSR GSTA4 GSTK1 GSTM3 GSTO1 GSTP1 GSTZ1 GTF2A1 GTF2B GTF2E1 GTF2F2 GTF2H1 GTF2H3 GTF2H4 GTF3A GTF3C1 GTF3C2 GTF3C3 GTF3C4 GTPBP1 GTPBP2 GTPBP3 GTPBP8 GTSE1 GTSF1L
GUCD1 GUCY1A1 GUCY1A2 GUCY1B1 GULP1 GUSB GVQW3 GXYLT1 GYG1 GYG2 GYPA GYPB GZF1 H1-3 H2AC1 H2AC11 H2AC12 H2AC25 H2AZ1 H2AZ2 H2BC1 H2BC18 H2BC26 H2BW2 H3-3A
H3C1 H4C1 H6PD HAAO HACD1 HACD2 HACD3 HACE1 HACL1 HACL2 HADH HADHB HAGH HAGHL HAMP HAND2 HAPLN3 HAPSTR1 HARS1 HARS2 HAS3 HASPIN HAT1 HAUS1 HAUS4
HAUS5 HAUS7 HAUS8 HBM HBP1 HBQ1 HCFC1 HCFC1R1 HCN3 HDAC1 HDAC2 HDAC3 HDAC4 HDAC7 HDAC9 HDDC3 HDGF HDHD2 HDHD3 HDHD5 HDLBP HEATR1 HEATR5A HEBP2 HECA
HECTD1 HECW1 HEG1 HELB HELT HELZ HEMK2 HEPH HERC1 HERC2 HERC3 HERC4 HERC5 HERPUD1 HERPUD2 HES1 HES2 HES4 HES7 HESX1 HEXB HEXD HEXIM1 HEY1 HEY2
HEYL HFM1 HGH1 HHEX HHIP HHIPL2 HIBADH HIBCH HIC1 HID1 HIF1A HIF1AN HIGD2A HIKESHI HILPDA HINFP HINT1 HINT3 HIP1 HIPK2 HIPK3 HIRA HIRIP3 HIVEP3 HJURP
HK1 HK2 HLA-C HLA-DMA HLCS HLF HLTF HMBS HMCES HMG20A HMG20B HMGA1 HMGB1 HMGB3 HMGCL HMGCR HMGCS1 HMGN1 HMGN2 HMGN3 HMGXB4 HMMR HMOX2 HMX1 HMX2
HMX3 HNF4G HNMT HNRNPA0 HNRNPA1 HNRNPC HNRNPD HNRNPDL HNRNPF HNRNPH1 HNRNPH2 HNRNPH3 HNRNPK HNRNPL HNRNPR HNRNPU HNRNPUL1 HNRNPUL2 HNRNPUL2-BSCL2 HOMER2 HOMER3 HOMEZ HOOK1 HOOK2 HOXA4
HOXB3 HOXB6 HOXC13 HOXC9 HOXD1 HOXD13 HOXD8 HP1BP3 HPCAL1 HPCAL4 HPGDS HPRT1 HPS1 HPS3 HPS4 HPS5 HRAS HRK HROB HS1BP3 HS3ST3A1 HS6ST1 HSBP1 HSD11B1L HSD11B2
HSD17B11 HSD17B14 HSD17B6 HSD17B7 HSDL2 HSF2BP HSF4 HSP90AA1 HSP90B1 HSPA12A HSPA2 HSPA4L HSPA6 HSPA9 HSPB1 HSPB9 HSPBAP1 HSPBP1 HSPD1 HSPE1 HSPE1-MOB4 HSPG2 HTATIP2 HTATSF1 HTD2
HTR3A HTR3E HTR5A HTR7 HTRA2 HTT HUS1 HYI HYLS1 HYOU1 IARS1 IBA57 ICA1 ICAM1 ICAM3 ICAM5 ICE2 ID2 ID3 IDE IDH1 IDH3B IDH3G IDI1 IDUA
IER3IP1 IFI16 IFI6 IFIH1 IFITM2 IFITM3 IFNAR1 IFNAR2 IFNGR2 IFNLR1 IFRD2 IFT140 IFT172 IFT38 IFT46 IFT54 IFT56 IFT81 IFTAP IGF1R IGF2BP1 IGF2BP2 IGF2BP3 IGF2R IGFBP2
IGFBP6 IGFL4 IGHV1-3 IGSF1 IGSF3 IGSF8 IGSF9 IKBKG IKZF3 IKZF4 IKZF5 IL10RA IL12A IL12B IL13RA1 IL15RA IL17D IL17RA IL17RB IL17RC IL17RD IL18RAP IL1B IL1R1 IL1RN
IL20RB IL23A IL23R IL34 IL4 IL4I1 IL5 IL5RA IL6 IL6R IL6ST IL9R ILDR2 ILF2 ILF3 ILK ILKAP ILRUN IMMP2L IMPA2 IMPACT IMPDH1 IMPDH2 IMPG1 INAFM2
INCA1 INCENP ING3 ING5 INKA2 INO80C INO80E INPP1 INPP5A INPP5F INSM1 INSM2 INSR INTS1 INTS10 INTS11 INTS14 INTS2 INTS3 INTS4 INTS6 IP6K1 IPMK IPO11 IPO13
IPO7 IPO9 IQANK1 IQCB1 IQCE IQCH IQCK IQGAP2 IQSEC1 IQUB IRAK1BP1 IRF1 IRF2 IRF2BP2 IRF6 IRS2 IRX3 IRX4 ISCA1 ISG15 ISG20 ISG20L2 ISLR2 ISM2 ISOC1
IST1 ISYNA1 ITFG1 ITFG2 ITGA11 ITGA2B ITGA7 ITGAE ITGAM ITGB1 ITGB2 ITGB3BP ITGB4 ITGB5 ITGB8 ITIH5 ITPA ITPK1 ITPKA ITPR2 ITPR3 ITPRID2 ITPRIPL1 ITPRIPL2 ITSN1
IVNS1ABP IWS1 IZUMO2 IZUMO4 JADE1 JADE2 JADE3 JAG2 JAGN1 JAK2 JAK3 JAKMIP1 JKAMP JMJD1C JMJD6 JMJD8 JMY JOSD1 JOSD2 JPH1 JPT1 JPT2 JRKL JUN JUND
JUP KANK1 KANK3 KANSL1L KANSL3 KANTR KARS1 KASH5 KAT14 KAT2A KAT5 KAT6B KATNA1 KATNAL1 KATNAL2 KATNB1 KATNBL1 KAZALD1 KBTBD2 KBTBD3 KBTBD4 KBTBD8 KCMF1 KCNA3 KCNA6
KCNAB1 KCNAB2 KCNB1 KCNC3 KCNC4 KCNG1 KCNH1 KCNH2 KCNH3 KCNH4 KCNIP2 KCNIP3 KCNJ11 KCNJ2 KCNJ3 KCNJ5-AS1 KCNK1 KCNK15 KCNK5 KCNMB3 KCNN2 KCNN4 KCNQ4 KCNQ5 KCNT1
KCTD1 KCTD10 KCTD13 KCTD14 KCTD15 KCTD20 KCTD5 KCTD7 KCTD8 KCTD9 KDELR1 KDELR2 KDELR3 KDF1 KDM1A KDM3A KDM4C KDM5A KDM5C KDM7A KDM8 KDSR KEAP1 KHDC1 KHDRBS1
KHDRBS3 KHK KHNYN KHSRP KIAA0232 KIAA0319 KIAA0513 KIAA0586 KIAA0753 KIAA0825 KIAA1143 KIAA1328 KIAA1549 KIAA1586 KIAA1671 KIAA1958 KIAA2013 KICS2 KIDINS220 KIF13A KIF13B KIF14 KIF15 KIF17 KIF18B
KIF19 KIF1A KIF1C KIF20A KIF20B KIF21A KIF23 KIF26A KIF26B KIF2A KIF2C KIF9 KIFAP3 KIFC1 KIFC2 KIFC3 KIRREL3 KISS1R KIT KITLG KIZ KLC1 KLF1 KLF10 KLF11
KLF13 KLF16 KLF3 KLF4 KLF5 KLHDC1 KLHDC10 KLHDC2 KLHDC3 KLHDC7B KLHDC8B KLHL17 KLHL18 KLHL20 KLHL21 KLHL22 KLHL23 KLHL24 KLHL28 KLHL30 KLHL36 KLHL42 KLHL6 KLHL8 KLK1
KLK2 KLK8 KLRG1 KMT2A KMT2C KMT5B KMT5C KNOP1 KNTC1 KPNA1 KPNA2 KPNA3 KPNA4 KPNB1 KRABD1 KRABD2 KRABD3 KRAS KRCC1 KREMEN2 KRI1 KRIT1 KRR1 KRT17 KRT8
KRTAP2-3 KRTAP2-4 KSR2 KXD1 L2HGDH L3HYPDH L3MBTL1 L3MBTL2 LACC1 LACTB2 LAMA3 LAMA5 LAMB1 LAMB2 LAMP1 LAMP3 LAMTOR1 LAMTOR4 LANCL1 LANCL2 LANCL3 LAP3 LAPTM4B LARGE2 LARP1
LARP1B LARP4B LARS1 LATS1 LAYN LBR LBX2 LCA5 LCA5L LCLAT1 LCMT1 LCN2 LCP1 LDAH LDHA LDHAL6A LDHAL6B LDHB LDHC LDLR LDLRAD3 LDLRAP1 LDOC1 LEF1 LEKR1
LEMD1 LEMD3 LENG8 LEPR LEPROTL1 LETM2 LETMD1 LFNG LGALS1 LGALS12 LGALS3BP LGMN LHX2 LHX4 LHX6 LHX8 LIAT1 LIG3 LIG4 LIMA1 LIMD1 LIMK1 LIMS1 LIN37 LIN54
LIN7B LIN7C LIN9 LINGO1 LIPE LIPT1 LIPT2 LLGL2 LMBR1 LMBRD1 LMCD1 LMF1 LMF2 LMLN LMNA LMNB1 LMNB2 LMNTD2 LMO4 LMO7 LMOD1 LMTK2 LNP1 LNPEP LNX2
LOC101059915 LOC112694756 LOC400499 LONP1 LONRF1 LONRF2 LONRF3 LOX LOXL3 LPCAT1 LPCAT4 LPGAT1 LPP LPXN LRAT LRATD1 LRATD2 LRBA LRFN4 LRIG1 LRIG2 LRIG3 LRP1 LRP11 LRP12
LRP2BP LRP5 LRP6 LRR1 LRRC1 LRRC14 LRRC20 LRRC27 LRRC28 LRRC41 LRRC49 LRRC56 LRRC58 LRRC61 LRRC63 LRRC7 LRRC71 LRRC74B LRRC75A LRRC75B LRRC8B LRRC8D LRRK1 LRRK2 LRRN2
LSG1 LSM10 LSM11 LSM14B LSM5 LSM8 LSP1 LSS LTA4H LTAP1 LTBP1 LTBP2 LTBP3 LTBP4 LTBR LTV1 LUC7L LUC7L2 LUC7L3 LUM LURAP1 LUZP1 LUZP4 LY6E LY75
LYAR LYN LYPD4 LYPD5 LYPLA1 LYPLAL1 LYRM2 LYRM9 LYSMD1 LYSMD4 LZTFL1 LZTR1 LZTS1 LZTS3 M1AP M6PR MACC1 MACIR MACO1 MACROD1 MACROH2A1 MACROH2A2 MAD1L1 MAD2L1BP MADCAM1
MADD MAEA MAEL MAF1 MAFA MAFB MAFF MAFG MAFK MAG MAGEA8 MAGEB1 MAGEC1 MAGI1 MAGIX MAGOH MAIP1 MAJIN MAMDC4 MAML3 MAN1A2 MAN1C1 MAN2B2 MANBAL MANEAL
MANSC1 MAP1A MAP1LC3B MAP2K1 MAP2K2 MAP2K7 MAP3K1 MAP3K10 MAP3K11 MAP3K12 MAP3K15 MAP3K2 MAP3K20 MAP3K3 MAP3K4 MAP3K5 MAP4 MAP4K1 MAP4K4 MAP4K5 MAP9 MAPDA MAPK1 MAPK12 MAPK3
MAPK6 MAPK8 MAPK8IP3 MAPKAPK3 MAPKAPK5 MAPKBP1 MAPRE1 MAPRE2 MAPRE3 MAPT MARCHF2 MARCHF5 MARCHF6 MARCHF8 MARK4 MARS1 MARS2 MARVELD1 MARVELD3 MASP2 MAST2 MAT1A MAT2A MAT2B MATCAP1
MATN1 MATR3 MAU2 MAX MAZ MBD1 MBD2 MBD3 MBD4 MBIP MBLAC1 MBLAC2 MBNL1 MBNL3 MBOAT1 MBOAT2 MBOAT7 MBTD1 MBTPS1 MC1R MCAM MCAT MCCC1 MCCC2 MCEE
MCFD2 MCIDAS MCL1 MCM10 MCM2 MCM3 MCM3AP MCM4 MCM6 MCM7 MCM8 MCM9 MCMBP MCOLN1 MCRIP1 MCRIP2 MCTP1 MCUB MDGA1 MDH1B MDH2 MDM4 MDN1 MEA1 MEAF6
MEAK7 MECOM MECP2 MECR MED1 MED13 MED14 MED15 MED20 MED21 MED22 MED25 MED26 MED31 MED4 MED8 MEF2A MEF2B MEF2C MEF2D MEGF8 MEGF9 MEIOB MEIOC MEIS2
MELTF MEMO1 MEN1 MEPCE MERTK MESP1 MEST MET METRN METRNL METTL1 METTL13 METTL16 METTL17 METTL21A METTL23 METTL25 METTL26 METTL2A METTL2B METTL3 METTL5 METTL8 MEX3A MEX3C
MEX3D MFAP1 MFAP3 MFAP3L MFAP4 MFF MFGE8 MFHAS1 MFN1 MFN2 MFNG MFSD1 MFSD11 MFSD12 MFSD2A MFSD2B MGA MGAT1 MGAT3 MGAT4A MGAT4B MGAT5 MGME1 MGRN1 MGST3
MIA3 MIB1 MICAL1 MICAL3 MICALL1 MICOS10 MICOS10-NBL1 MICU1 MICU2 MICU3 MID1 MID1IP1 MID2 MIDN MIEF1 MIEF2 MIER1 MIER2 MIF MIF4GD MIGA1 MIMS1 MINDY1 MINDY2 MINK1
MIPOL1 MIR9-1HG MIS12 MIS18BP1 MISO1 MISP3 MITD1 MITF MIX23 MKKS MKLN1 MKNK1 MKNK2 MKRN1 MKRN3 MKS1 MLC1 MLF1 MLH1 MLH3 MLLT1 MLLT10 MLXIP MMACHC MMADHC
MME MMP11 MMP15 MMP16 MMP17 MMP25 MMS22L MN1 MNAT1 MND1 MNMIP1 MNS1 MNT MNX1 MOB1B MOB3A MOB3C MOB4 MOCOS MOGS MOK MON1A MON2 MORC1 MORC2
MORC3 MOSPD2 MOSPD3 MOXD1 MPC2 MPDU1 MPDZ MPG MPHOSPH10 MPHOSPH6 MPLKIP MPND MPP1 MPP2 MPP3 MPV17 MRAP2 MRAS MRE11 MREG MRFAP1 MRGBP MRM2 MRPL11 MRPL12
MRPL13 MRPL16 MRPL17 MRPL19 MRPL22 MRPL27 MRPL3 MRPL30 MRPL39 MRPL4 MRPL40 MRPL41 MRPL42 MRPL43 MRPL44 MRPL51 MRPL52 MRPL58 MRPS15 MRPS17 MRPS21 MRPS23 MRPS24 MRPS25 MRPS26
MRPS27 MRPS30 MRPS33 MRPS34 MRPS35 MRPS6 MRRF MRTFB MRTO4 MS4A13 MS4A3 MS4A6A MSANTD1 MSANTD2 MSANTD3 MSH2 MSH5 MSH6 MSI2 MSL2 MSMP MSR1 MSRB1 MST1 MST1R
MSTO1 MT1HL1 MTA1 MTA2 MTBP MTCH2 MTCL1 MTCL2 MTCP1 MTDH MTERF1 MTERF2 MTERF3 MTF1 MTF2 MTFMT MTFP1 MTFR2 MTG1 MTG2 MTHFD1 MTHFD1L MTHFD2 MTHFS MTHFSD
